PML body organization
Sus scrofa, Gene Ontology annotations

A process that is carried out at the cellular level which results in the assembly, arrangement of constituent parts, or disassembly of PML bodies, a class of nuclear body; they react against SP100 auto-antibodies (PML = promyelocytic leukemia).

Identifier: GO:0030578
Synonyms: PML body organisation
Parent terms: is a nuclear body organization
Aspect: biological process
Evidence codes: IEA electronic annotation

Genes annotated directly: involved in, IEA (4):
SERBP1 ETS1 HABP4 PML
